# TRAF2

Organism: Homo sapiens
Source: Harmonizome dataset Hub Proteins Protein-Protein Interactions
Set type: hub protein
Association: protein-hub protein associations from aggregated protein-protein interaction data
Measurement: association by data aggregation

TNF receptor-associated factor 2. The protein encoded by this gene is a member of the TNF receptor associated factor (TRAF) protein family. TRAF proteins associate with, and mediate the signal transduction from members of the TNF receptor superfamily. This protein directly interacts with TNF receptors, and forms a heterodimeric complex with TRAF1. This protein is required for TNF-alpha-mediated activation of MAPK8/JNK and NF-kappaB. The protein complex formed by this protein and TRAF1 interacts with the inhibitor-of-apoptosis proteins (IAPs), and functions as a mediator of the anti-apoptotic signals from TNF receptors. The interaction of this protein with TRADD, a TNF receptor associated apoptotic signal transducer, ensures the recruitment of IAPs for the direct inhibition of caspase activation. BIRC2/c-IAP1, an apoptosis inhibitor possessing ubiquitin ligase activity, can unbiquitinate and induce the degradation of this protein, and thus potentiate TNF-induced apoptosis. Multiple alternatively spliced transcript variants have been found for this gene, but the biological validity of only one transcript has been determined. [provided by RefSeq, Jul 2008] (NCBI Entrez Gene Database, 7186)

Genes (243):
PLK2, NECAP2, RFX3, RIPK3, RUVBL1, LNX1, FAM107A, TRIM31, UBE2V1, HSPA8, TUBB, PRKCZ, ANKRD36BP1, CDK9, TIFA, EPS15, TNFSF4, CASP8AP2, BIRC2, UBE2N, RAD23A, FBXO28, DIABLO, CFAP57, TUBA3D,
TNFRSF25, CASP8, GOLGA3, TRAFD1, CASP2, CHMP2B, RIPK1, ATXN1, PKN1, HINFP, TNFRSF1B, USP7, DVL2, TNFSF14, UBB, TNF, THAP7, KIAA0408, MAST2, APPL1, TAB1, MAPK9, RALBP1, CAV1, CAD,
MALT1, HIVEP3, HTRA2, IFNAR1, HSPB2, APEX1, TRPT1, TDP2, MAP4K5, TRPC4AP, FBF1, GCKR, TNFRSF11A, APIP, FCRLA, SLC25A5, CFLAR, MAP3K8, ABLIM1, TAOK3, CCDC33, TRAF1, MTOR, CALCOCO2, FADD,
HSPA5, HSP90AA1, IKBKG, DAB2IP, CBLB, BEX3, SPRY2, RHEB, AASDHPPT, MAVS, TRAF2, TNFRSF4, CASP12, NIF3L1, NAP1L1, TNFRSF9, CYLD, IRF4, LZTS2, TRIP6, TRAIP, EDARADD, DTNB, KITLG, PRKCD,
ZNF205, AFF4, SIAH2, RPL23, ZBTB25, SOX30, SMURF1, USP31, CDKN1B, RIBC2, MAP4K3, HSPA9, TNFRSF18, CDCA3, SH3KBP1, RNF11, COPS5, UBC, CLTC, TAX1BP1, ITPK1, RIPK2, HSPA1L, COG2, FATE1,
TRAF6, RHEBL1, USP53, ENKD1, TAB2, NUP98, TBC1D27P, GORASP2, CALM1, TICAM1, STUB1, SPATA2, ACTG1, TNFRSF17, TANK, NRIP1, TUBA3C, ZFAND6, PARP1, ZMIZ1, MAP3K5, ERN1, TNFRSF13B, UBXN11, DLGAP5,
TNFAIP3, SETD5, BIRC3, RB1CC1, RPS27A, BRI3BP, GSK3B, TUBB4A, TNFRSF14, TRAF3, EXOC3-AS1, PFKL, TRADD, IL15RA, DNAJA1, EIF4G1, SOX9, MYD88, RGS14, UBQLN4, SMURF2, MYLK2, CD40, FXR2, ZBTB43,
SHARPIN, ERN2, ZBTB16, EEF1A2, MKNK2, TNFRSF12A, IKBKB, RIPK4, BCL10, BANP, MAP4K2, TRIM37, PTPN2, NEDD4, NR2C2, HSP90AB1, ITCH, SPG21, BAHD1, TNFRSF19, PSMF1, PPID, SPHK1, MAP3K14, TCEANC,
TRAF3IP2, BAG2, LTBR, ZNF646, IKBIP, PIN1, TAB3, YJU2B, MAP3K1, USP2, APEX2, EDAR, FAM120B, CHUK, IP6K2, TNFRSF8, FLNA, KANSL1, RUVBL2, MAP3K11, HSPA4, PEG3, MAPKBP1, CD27, NT5DC2,
GSTP1, QARS, TCEA2, TNFRSF1A, IKBKE, IPO11, ALPL, TNFSF9, NUDT18, ELOA2, ASB3, TBK1, NGFR, TNIK, MAP3K7, TNFRSF10B, CRY1, SLMAP

Link: http://www.ncbi.nlm.nih.gov/gene/7186
